Organism: Caenorhabditis elegans
Source: WormEnrichr library GO Molecular Function AutoRIF Predicted zscore
Set type: genes predicted for the term from their co-expression with genes already linked to it

Genes (200):
memi-2, rga-3, larp-5, dagl-2, H04D03.2, gla-3, glp-1, pold-1, gld-4, cey-3, F56C9.10, cpg-2, unc-71, cpg-1, T01C3.3, hrde-1, num-1, puf-5, F55A11.7, sun-1, K12D12.5, usp-4, zipt-7.1, rnp-8, acs-13,
cye-1, gln-5, tbc-2, puf-3, cdc-25.1, puf-8, chin-1, rcor-1, mex-6, F31F6.2, picc-1, oops-1, marc-3, rpn-1, C50B6.3, sup-17, crml-1, cpb-3, puf-10, tbc-20, cyp-31A2, spn-4, F43D2.2, egg-4, ptc-1,
abi-1, F45F2.10, puf-6, meg-1, daz-1, cey-2, F41H10.3, pqn-59, ufd-3, wago-4, ced-3, cept-2, gldi-5, perm-1, oma-2, maco-1, pygl-1, wee-1.3, gfat-1, bath-40, mrp-4, F31F6.3, Y65A5A.2, npp-9, C27D9.1,
pipp-4P, T07C4.3, Y48G1C.8, nemp-1, samp-1, K11H3.4, T11G6.5, trcs-2, kca-1, pup-2, F56C9.6, memi-1, xnd-1, egg-3, uba-1, pqn-20, egg-1, ntl-2.2, hxk-1, sqv-5, hpo-40, zif-1, Y41D4B.4, nos-3, pgap-1,
mip-2, mre-11, sel-5, usip-1, mcm-2, aka-1, Y59A8B.21, lotr-1, F54E12.2, zyg-9, F23D12.2, M106.2, pod-1, snpc-1.2, nos-1, egg-6, cdc-48.1, neg-1, ubxn-6, npp-14, memi-3, sep-1, T10C6.7, glh-2, slfl-5,
D1044.6, egg-2, hrpk-1, inpp-4B, F55A12.5, wago-1, mex-5, ptr-2, gfat-2, nefr-1, ima-1, zwl-1, puf-7, F26G1.1, gld-1, F31F6.1, gls-1, tcc-1, dab-1, gld-3, gon-14, Y57A10A.31, cbd-1, plk-3, apx-1,
gyg-2, parp-1, plk-1, meg-2, npp-7, rme-2, rad-54.L, elli-1, F33E11.3, Y43E12A.3, mip-1, cgh-1, B0432.8, maph-1.2, mex-1, ent-5, F19B10.5, R04D3.3, W06B4.1, kin-4, icp-1, W04A8.6, deps-1, wdr-5.3, orc-1,
puf-11, mrp-7, lin-36, Y56A3A.16, ima-2, ifet-1, daf-18, C50E3.5, ubxn-3, sumv-1, rskn-1, C01F1.6, chs-1, par-3, T24D1.3, T19B4.5, cpg-3, dgtr-1, ztf-20, dna-2, K09E3.7, zyg-11, cpar-1, C27C12.3, C06A1.4

Gene set: poly(A) binding (GO:0008143)
